regulation of exocytosis (GO:0017157)
Caenorhabditis elegans, WormEnrichr library GO Biological Process GeneRIF Predicted zscore

Set type: genes predicted for the term from their co-expression with genes already linked to it

Genes (200):
T12A7.2 fbxa-152 pde-1 unc-16 jac-1 npr-3 F21D12.3 ZK265.7 clip-1 pghm-1 unc-7 ssr-2 madd-4 dop-6 unc-73 C26D10.6 camt-1 olrn-1 pag-3 kcnl-1 slo-1 npr-7 H10E21.5 egl-21 ckr-1
twk-17 K09E9.4 unc-64 dgk-1 tyra-3 dgk-5 zfh-2 nssp-70 kin-1 egl-19 ptp-3 ptl-1 lin-14 nca-2 marc-5 gar-1 C03H5.6 cah-6 tax-6 DH11.5 W05H12.1 slo-2 B0198.3 sue-1 crf-1
clh-2 unc-77 unc-1 rgs-6 pde-3 trp-2 flp-1 F28E10.1 F32B5.7 syg-1 rpy-1 VM106R.1 hda-4 syd-1 plc-1 sul-2 rbf-1 mca-3 cha-1 nanp-1 rab-3 seb-3 ceh-14 egl-10 F54C9.7
T04C9.1 nep-21 npr-2 ubc-17 ceh-24 twk-39 T28D6.5 unc-31 lgc-39 amt-3 lgc-58 daf-5 dyn-1 drn-1 cpna-5 tpa-1 nrx-1 ida-1 rhgf-1 C34F6.10 egl-2 unc-18 dop-1 F54G2.1 ckr-2
inx-1 pll-1 abts-3 cal-4 lfi-1 gbb-1 gar-2 ncx-4 fmil-1 trk-1 unc-103 nlp-8 mpz-1 F10E7.9 unc-25 tbc-16 R10F2.5 unc-41 klp-4 cdka-1 bug-1 dop-2 ZC581.9 cab-1 kvs-3
dkf-2 kcc-2 pkc-1 gpa-7 prhg-1 sipa-1 mig-39 unc-58 unc-9 ZK721.3 unc-10 dgk-3 unc-43 cpx-2 glr-3 jip-1 lgc-56 rimb-1 unc-2 aex-3 ilcr-1 twk-2 gbb-2 tbc-8 cmk-1
egl-3 egl-36 pitp-1 cho-1 hif-1 tba-5 daf-37 jnk-1 eat-4 nep-11 dop-5 ncs-2 snt-3 unc-80 nrsn-1 mgl-3 D1005.6 mgl-2 glb-24 gnrr-4 unc-104 egl-8 unc-79 C35E7.6 frm-8
ccb-1 nhr-6 unc-53 glb-25 mfsd-6 lev-10 dmsr-8 sad-1 srsy-2 Y54G2A.26 pde-4 npr-10 nlp-13 grk-2 kin-2 zfp-1 F19C6.3 cest-19 qui-1 ubc-21 gpcp-1 zig-5 gpb-1 cfi-1 glc-3
